# PSB603

Organism: Homo sapiens
Source: DGIdb

Targets (4):
- ADORA1 (adenosine A1 receptor): inhibitor; GuideToPharmacology
- ADORA2A (adenosine A2a receptor): inhibitor; GuideToPharmacology
- ADORA2B (adenosine A2b receptor): inhibitor; GuideToPharmacology
- ADORA3 (adenosine A3 receptor): inhibitor; GuideToPharmacology
